Organism: Canis lupus familiaris
Source: Gene Ontology annotations
Aspect: molecular function
Evidence codes: IBA biological aspect of ancestor; IEA electronic annotation

Genes annotated directly: enables, IBA; IEA (4):
- SLC26A8 (solute carrier family 26 member 8)
- SLC26A2 (solute carrier family 26 member 2)
- SLC26A1 (solute carrier family 26 member 1)
- SLC26A7 (solute carrier family 26 member 7)

Genes annotated directly: enables, IBA (7):
CELSR3, SLC25A10, SLC26A10, SLC26A11, SLC26A4, SLC26A5, SLC26A9

Further genes annotated to more specific terms (3):
- SLC13A1 (solute carrier family 13 member 1)
- SLC26A3 (solute carrier family 26 member 3)
- UCP2 (uncoupling protein 2)

GO term: sulfate transmembrane transporter activity
Enables the transfer of sulfate ions, SO4(2-), from one side of a membrane to the other.
Identifier: GO:0015116
Synonyms: sulphate transporter activity
Parent terms: is a sulfur compound transmembrane transporter activity
Child terms with annotated genes: secondary active sulfate transmembrane transporter activity (9)
